# RNA polymerase II core promoter sequence-specific DNA binding (GO:0000979)

Organism: Homo sapiens
Source: miEAA, GO Annotations indirect mature

microRNAs (518):
hsa-let-7a-2-3p, hsa-let-7a-3p, hsa-let-7b-3p, hsa-let-7c-3p, hsa-let-7f-1-3p, hsa-let-7f-2-3p, hsa-let-7g-3p, hsa-miR-1-3p, hsa-miR-100-3p, hsa-miR-100-5p, hsa-miR-101-3p, hsa-miR-101-5p, hsa-miR-103a-3p, hsa-miR-105-5p, hsa-miR-106a-3p, hsa-miR-107, hsa-miR-10a-5p, hsa-miR-10b-5p, hsa-miR-1183, hsa-miR-1185-1-3p, hsa-miR-1185-2-3p, hsa-miR-1185-5p, hsa-miR-1193, hsa-miR-1197, hsa-miR-1200,
hsa-miR-122-5p, hsa-miR-1229-3p, hsa-miR-1233-3p, hsa-miR-1234-3p, hsa-miR-1236-3p, hsa-miR-1236-5p, hsa-miR-124-3p, hsa-miR-1257, hsa-miR-1261, hsa-miR-1276, hsa-miR-1277-5p, hsa-miR-128-3p, hsa-miR-129-1-3p, hsa-miR-129-2-3p, hsa-miR-1292-3p, hsa-miR-1292-5p, hsa-miR-1297, hsa-miR-1301-3p, hsa-miR-1303, hsa-miR-137-3p, hsa-miR-139-5p, hsa-miR-140-5p, hsa-miR-141-3p, hsa-miR-141-5p, hsa-miR-142-5p,
hsa-miR-143-5p, hsa-miR-144-3p, hsa-miR-144-5p, hsa-miR-145-5p, hsa-miR-1468-3p, hsa-miR-146a-5p, hsa-miR-147a, hsa-miR-148a-5p, hsa-miR-148b-3p, hsa-miR-150-5p, hsa-miR-155-5p, hsa-miR-15a-5p, hsa-miR-15b-5p, hsa-miR-16-5p, hsa-miR-181a-5p, hsa-miR-181b-5p, hsa-miR-183-5p, hsa-miR-185-5p, hsa-miR-186-5p, hsa-miR-187-5p, hsa-miR-18a-3p, hsa-miR-18a-5p, hsa-miR-18b-5p, hsa-miR-190a-3p, hsa-miR-1913,
hsa-miR-1915-5p, hsa-miR-192-3p, hsa-miR-192-5p, hsa-miR-195-5p, hsa-miR-196a-3p, hsa-miR-196b-5p, hsa-miR-197-3p, hsa-miR-19a-5p, hsa-miR-19b-1-5p, hsa-miR-19b-2-5p, hsa-miR-200a-3p, hsa-miR-203a-3p, hsa-miR-203a-5p, hsa-miR-203b-3p, hsa-miR-204-5p, hsa-miR-2053, hsa-miR-206, hsa-miR-21-5p, hsa-miR-211-5p, hsa-miR-214-3p, hsa-miR-215-5p, hsa-miR-216a-3p, hsa-miR-22-3p, hsa-miR-221-3p, hsa-miR-222-3p,
hsa-miR-223-3p, hsa-miR-223-5p, hsa-miR-2277-3p, hsa-miR-24-3p, hsa-miR-25-3p, hsa-miR-2681-3p, hsa-miR-26a-5p, hsa-miR-26b-5p, hsa-miR-27a-3p, hsa-miR-27b-3p, hsa-miR-299-3p, hsa-miR-299-5p, hsa-miR-29a-3p, hsa-miR-29b-3p, hsa-miR-29c-3p, hsa-miR-302a-3p, hsa-miR-302b-3p, hsa-miR-302b-5p, hsa-miR-302c-3p, hsa-miR-302d-3p, hsa-miR-302d-5p, hsa-miR-302e, hsa-miR-302f, hsa-miR-3065-3p, hsa-miR-30a-5p,
hsa-miR-30b-5p, hsa-miR-30c-5p, hsa-miR-30d-5p, hsa-miR-30e-5p, hsa-miR-3115, hsa-miR-3120-3p, hsa-miR-3125, hsa-miR-3134, hsa-miR-3135a, hsa-miR-3144-5p, hsa-miR-3148, hsa-miR-3150b-3p, hsa-miR-3154, hsa-miR-3157-3p, hsa-miR-3160-3p, hsa-miR-3161, hsa-miR-3162-3p, hsa-miR-3163, hsa-miR-3171, hsa-miR-3178, hsa-miR-3189-5p, hsa-miR-3191-3p, hsa-miR-3194-3p, hsa-miR-32-5p, hsa-miR-320a-3p,
hsa-miR-323b-3p, hsa-miR-324-3p, hsa-miR-324-5p, hsa-miR-329-3p, hsa-miR-335-5p, hsa-miR-338-3p, hsa-miR-338-5p, hsa-miR-33b-3p, hsa-miR-340-5p, hsa-miR-346, hsa-miR-34a-5p, hsa-miR-3529-3p, hsa-miR-3606-3p, hsa-miR-3606-5p, hsa-miR-3609, hsa-miR-361-3p, hsa-miR-3613-3p, hsa-miR-3614-5p, hsa-miR-3619-5p, hsa-miR-362-3p, hsa-miR-3622b-5p, hsa-miR-363-3p, hsa-miR-3646, hsa-miR-3652, hsa-miR-3654,
hsa-miR-3658, hsa-miR-3664-5p, hsa-miR-367-3p, hsa-miR-3675-5p, hsa-miR-3677-5p, hsa-miR-3679-5p, hsa-miR-3681-3p, hsa-miR-3685, hsa-miR-3688-3p, hsa-miR-3691-5p, hsa-miR-372-3p, hsa-miR-373-3p, hsa-miR-374a-3p, hsa-miR-383-3p, hsa-miR-384, hsa-miR-3907, hsa-miR-3911, hsa-miR-3915, hsa-miR-3916, hsa-miR-3919, hsa-miR-3924, hsa-miR-3928-3p, hsa-miR-3934-3p, hsa-miR-3940-3p, hsa-miR-3941,
hsa-miR-3942-5p, hsa-miR-3944-5p, hsa-miR-410-3p, hsa-miR-424-5p, hsa-miR-4259, hsa-miR-4280, hsa-miR-4284, hsa-miR-4287, hsa-miR-4288, hsa-miR-4300, hsa-miR-4306, hsa-miR-431-5p, hsa-miR-4311, hsa-miR-432-3p, hsa-miR-4323, hsa-miR-4324, hsa-miR-4328, hsa-miR-4422, hsa-miR-4425, hsa-miR-4426, hsa-miR-4430, hsa-miR-4432, hsa-miR-4436a, hsa-miR-4438, hsa-miR-4445-5p,
hsa-miR-4448, hsa-miR-4460, hsa-miR-4465, hsa-miR-4469, hsa-miR-4471, hsa-miR-448, hsa-miR-4480, hsa-miR-4486, hsa-miR-4491, hsa-miR-4494, hsa-miR-4496, hsa-miR-449a, hsa-miR-449b-5p, hsa-miR-4504, hsa-miR-4505, hsa-miR-4508, hsa-miR-4509, hsa-miR-450a-1-3p, hsa-miR-450a-5p, hsa-miR-451b, hsa-miR-4520-3p, hsa-miR-4522, hsa-miR-4530, hsa-miR-4534, hsa-miR-4638-3p,
hsa-miR-4640-5p, hsa-miR-4642, hsa-miR-4643, hsa-miR-4644, hsa-miR-4647, hsa-miR-4652-5p, hsa-miR-4657, hsa-miR-466, hsa-miR-4660, hsa-miR-4662a-5p, hsa-miR-4662b, hsa-miR-4668-3p, hsa-miR-4685-3p, hsa-miR-4693-5p, hsa-miR-4696, hsa-miR-4703-5p, hsa-miR-4713-5p, hsa-miR-4715-5p, hsa-miR-4725-5p, hsa-miR-4726-5p, hsa-miR-4727-3p, hsa-miR-4729, hsa-miR-4733-3p, hsa-miR-4735-3p, hsa-miR-4738-3p,
hsa-miR-4742-3p, hsa-miR-4744, hsa-miR-4755-3p, hsa-miR-4755-5p, hsa-miR-4756-3p, hsa-miR-4758-3p, hsa-miR-4765, hsa-miR-4768-5p, hsa-miR-4775, hsa-miR-4776-3p, hsa-miR-4777-5p, hsa-miR-4784, hsa-miR-4789-3p, hsa-miR-4789-5p, hsa-miR-4790-3p, hsa-miR-4793-5p, hsa-miR-4797-5p, hsa-miR-4799-5p, hsa-miR-484, hsa-miR-486-5p, hsa-miR-487a-5p, hsa-miR-487b-5p, hsa-miR-489-3p, hsa-miR-490-5p, hsa-miR-493-5p,
hsa-miR-496, hsa-miR-497-3p, hsa-miR-497-5p, hsa-miR-499b-5p, hsa-miR-5000-3p, hsa-miR-5002-5p, hsa-miR-5003-3p, hsa-miR-5006-3p, hsa-miR-5006-5p, hsa-miR-5007-5p, hsa-miR-5009-3p, hsa-miR-500a-5p, hsa-miR-501-5p, hsa-miR-5011-5p, hsa-miR-502-5p, hsa-miR-5047, hsa-miR-505-3p, hsa-miR-508-5p, hsa-miR-5088-3p, hsa-miR-5089-3p, hsa-miR-5093, hsa-miR-513a-3p, hsa-miR-513b-3p, hsa-miR-513c-3p, hsa-miR-515-3p,
hsa-miR-515-5p, hsa-miR-517-5p, hsa-miR-518a-5p, hsa-miR-518d-5p, hsa-miR-518e-5p, hsa-miR-518f-5p, hsa-miR-5192, hsa-miR-5196-3p, hsa-miR-519a-3p, hsa-miR-519a-5p, hsa-miR-519b-3p, hsa-miR-519b-5p, hsa-miR-519c-3p, hsa-miR-519c-5p, hsa-miR-519d-5p, hsa-miR-519e-3p, hsa-miR-519e-5p, hsa-miR-520a-3p, hsa-miR-520b-3p, hsa-miR-520c-3p, hsa-miR-520c-5p, hsa-miR-520d-3p, hsa-miR-520e-3p, hsa-miR-520g-5p, hsa-miR-520h,
hsa-miR-522-5p, hsa-miR-523-5p, hsa-miR-526a-5p, hsa-miR-527, hsa-miR-539-5p, hsa-miR-542-3p, hsa-miR-543, hsa-miR-544b, hsa-miR-548aa, hsa-miR-548ae-3p, hsa-miR-548ah-3p, hsa-miR-548ah-5p, hsa-miR-548aj-3p, hsa-miR-548aj-5p, hsa-miR-548am-3p, hsa-miR-548ap-3p, hsa-miR-548aq-3p, hsa-miR-548aw, hsa-miR-548az-5p, hsa-miR-548e-5p, hsa-miR-548f-5p, hsa-miR-548g-3p, hsa-miR-548g-5p, hsa-miR-548j-3p, hsa-miR-548l,
hsa-miR-548n, hsa-miR-548t-3p, hsa-miR-548t-5p, hsa-miR-548v, hsa-miR-548x-3p, hsa-miR-548x-5p, hsa-miR-5581-3p, hsa-miR-5586-5p, hsa-miR-5589-3p, hsa-miR-5590-3p, hsa-miR-5591-5p, hsa-miR-5680, hsa-miR-5684, hsa-miR-569, hsa-miR-5692a, hsa-miR-5692b, hsa-miR-5692c, hsa-miR-5695, hsa-miR-5697, hsa-miR-5699-5p, hsa-miR-5787, hsa-miR-580-3p, hsa-miR-583, hsa-miR-590-3p, hsa-miR-591,
hsa-miR-599, hsa-miR-603, hsa-miR-605-5p, hsa-miR-6077, hsa-miR-6083, hsa-miR-6124, hsa-miR-613, hsa-miR-615-3p, hsa-miR-618, hsa-miR-619-5p, hsa-miR-623, hsa-miR-627-3p, hsa-miR-627-5p, hsa-miR-629-3p, hsa-miR-630, hsa-miR-632, hsa-miR-642b-5p, hsa-miR-643, hsa-miR-644a, hsa-miR-647, hsa-miR-6501-3p, hsa-miR-6504-3p, hsa-miR-6507-3p, hsa-miR-6507-5p, hsa-miR-6508-3p,
hsa-miR-6508-5p, hsa-miR-651-3p, hsa-miR-6512-3p, hsa-miR-652-3p, hsa-miR-653-5p, hsa-miR-654-3p, hsa-miR-656-3p, hsa-miR-657, hsa-miR-659-3p, hsa-miR-663b, hsa-miR-671-5p, hsa-miR-6715b-3p, hsa-miR-6720-5p, hsa-miR-6726-5p, hsa-miR-6728-3p, hsa-miR-6757-3p, hsa-miR-6758-5p, hsa-miR-6768-5p, hsa-miR-6770-5p, hsa-miR-6776-3p, hsa-miR-6778-3p, hsa-miR-6782-3p, hsa-miR-6791-3p, hsa-miR-6801-5p, hsa-miR-6810-5p,
hsa-miR-6816-3p, hsa-miR-6829-3p, hsa-miR-6832-3p, hsa-miR-6833-3p, hsa-miR-6836-3p, hsa-miR-6838-3p, hsa-miR-6838-5p, hsa-miR-6841-3p, hsa-miR-6842-3p, hsa-miR-6845-3p, hsa-miR-6846-3p, hsa-miR-6847-5p, hsa-miR-6849-3p, hsa-miR-6854-3p, hsa-miR-6856-3p, hsa-miR-6856-5p, hsa-miR-6859-3p, hsa-miR-6859-5p, hsa-miR-6866-5p, hsa-miR-6867-3p, hsa-miR-6872-3p, hsa-miR-6873-3p, hsa-miR-6880-3p, hsa-miR-6883-3p, hsa-miR-6885-3p,
hsa-miR-6886-3p, hsa-miR-6890-5p, hsa-miR-7-5p, hsa-miR-7107-5p, hsa-miR-7113-3p, hsa-miR-7151-3p, hsa-miR-7158-3p, hsa-miR-7515, hsa-miR-759, hsa-miR-761, hsa-miR-766-3p, hsa-miR-770-5p, hsa-miR-7705, hsa-miR-7853-5p, hsa-miR-7977, hsa-miR-8059, hsa-miR-8064, hsa-miR-8067, hsa-miR-8080, hsa-miR-8081, hsa-miR-8082, hsa-miR-8083, hsa-miR-8485, hsa-miR-874-3p, hsa-miR-877-5p,
hsa-miR-889-3p, hsa-miR-890, hsa-miR-9-5p, hsa-miR-920, hsa-miR-92a-1-5p, hsa-miR-92a-3p, hsa-miR-92b-3p, hsa-miR-93-3p, hsa-miR-935, hsa-miR-937-5p, hsa-miR-938, hsa-miR-942-5p, hsa-miR-95-5p, hsa-miR-96-3p, hsa-miR-96-5p, hsa-miR-98-3p, hsa-miR-98-5p, hsa-miR-99b-5p
